Organism: Homo sapiens
Source: Gene Ontology annotations
Aspect: molecular function
Evidence codes: IBA biological aspect of ancestor; IDA direct assay; IEA electronic annotation

Genes annotated directly (2):
- GPR143 (G protein-coupled receptor 143): enables, IDA PMID:18828673; IEA; IBA
- YARS2 (tyrosyl-tRNA synthetase 2): enables, IDA PMID:17997975

GO term: L-tyrosine binding
Binding to L-tyrosine, 2-amino-3-(4-hydroxyphenyl)propanoic acid.
Identifier: GO:0072545
Synonyms: L-Tyr binding
Parent terms: is a amino acid binding; is a carboxylic acid binding; is a cation binding
